Organism: Homo sapiens
Source: Harmonizome dataset HMDB Metabolites of Enzymes
Set type: metabolite
Association: protein-metabolite associations by manual literature curation
Measurement: association by literature curation

Genes (31):
DCTPP1, MYBBP1A, NME1, NME2, NME3, NME4, NME5, NME6, NME7, POLA1, POLB, POLD1, POLD2, POLD3, POLE, POLE2, POLE3, POLE4, POLG, POLH, POLI, POLK, POLL, POLM, POLQ,
PRIM1, PRIM2, REV3L, UCK1, UCK2, UCKL1

Set: dCTP
A 2'-deoxycytidine phosphate having cytosine as the nucleobase. (Chemical Entities of Biological Interest Ontology, CHEBI_16311)
Link: http://www.hmdb.ca/metabolites/HMDB00998
